Organism: Homo sapiens
Source: Harmonizome dataset GeneRIF Biological Term Annotations
Set type: biological term
Association: gene-biological term associations from literature-supported statements describing functions of genes
Measurement: association by literature curation

Genes (11):
HSPA5, MYC, XBP1, APOB, LPL, PRKCB, CASR, PLAU, GIPR, CRP, APOA1

Gene list: mmoll
